Gene list: astroglia
Species: Homo sapiens
Database: Harmonizome dataset TISSUES Curated Tissue Protein Expression Evidence Scores
Description: Neuroglia tissue made up of astrocytes. (BRENDA Tissue and Enzyme Source Ontology, BTO_0003852)
Set type: tissue
Association: protein-tissue associations by integrating evidence from manual literature curation
Measurement: association by literature curation

Genes (97):
PATL1, APRT, ATG16L2, FAM234A, CAPN2, GAPDH, EEF2K, TP53, TNFRSF19, NDUFB9, GLIPR1, CXCR3, APH1B, WDR62, TXNRD1, CNTNAP3B, RFX4, TRIM34, CXCL11, AHNAK2, ASCC1, C19orf47, PKM, TTC41P, CD44,
NOS2, TRIM6, SLC46A1, IKBKG, DNM2, MTDH, FRMD5, DDX56, CLU, POU5F1B, HIF1A, SDF2, CD164, NEMF, TNC, TMED1, FGF9, TRIM29, KIAA1549L, NLRP11, RNF13, NBL1, DPP9, PHF20, NUDT6,
VTI1B, UBAC1, VEGFC, FAHD1, CDK15, KCNMA1, PDCD4, TRIM6-TRIM34, SPRED1, CENPU, SGK1, VCP, CHRDL1, VCAN, ZNF660, HOOK3, ZGRF1, CCL2, SNAP47, SPRED2, AMOTL2, PRRG1, PGM1, SACS, CDK13,
RSPO4, TRIM47, PRKAG1, RIN1, CD14, TMEM102, HECTD4, HYOU1, LRRN2, CSNK1G3, KIF13A, APH1A, UBE2F, BLTP2, BCL2L13, MAP4K4, MACIR, ATP6V0A2, NXPE3, HNRNPA2B1, APOBEC3H, AIF1
